Therapeutic Target Database, successful target

Drugs by highest clinical status
Phase 2: GPI-1485 (binder); SDZ-281-240 (modulator)
Phase 1/2: AP1903 (modulator)
Terminated: Gpi-1046 (inhibitor)
Investigative: 4-Hydroxy-2-Butanone (inhibitor); L-709,587 (inhibitor); Methyl Methylsulfinylmethyl Sulfide (inhibitor); Rapamycin Immunosuppressant Drug (inhibitor); FKB-001 (inhibitor); Heptyl-Beta-D-Glucopyranoside (inhibitor); MYRISTIC ACID (inhibitor)

Function: Recruits SMAD7 to ACVR1B which prevents the association of SMAD2 and SMAD3 with the activin receptor complex, thereby blocking the activin signal. May modulate the RYR1 calcium channel activity. PPIases accelerate the folding of proteins. It catalyzes the cis-trans isomerization of proline imidic peptide bonds in oligopeptides. Keeps in an inactive conformation TGFBR1, the TGF-beta type I serine/threonine kinase receptor, preventing TGF-beta receptor activation in absence of ligand.
EC number: EC 5.2.1.8
Class: Cis-trans-isomerase
Synonyms: Rotamase; Peptidyl-prolyl cis-trans isomerase FKBP1A; PPIase FKBP1A; Immunophillin FKBP; Immunophilin FKBP12; FKBP12; FKBP1; FKBP-1A; FKBP-12; FK-binding protein 12; Calstabin-1; 12 kDa FKBP; 12 kDa FK506-binding protein
Gene: FKBP1A
Target: FK506-binding protein 1A (FKBP1A)
